# autosomal dominant nonsyndromic deafness 87

Organism: Rattus norvegicus
Source: Alliance of Genome Resources disease annotations
Evidence codes: IEA electronic annotation

An autosomal dominant nonsyndromic deafness characterized by prelingual profound sensorineural hearing loss with inner ear anomalies, including cochlear maldevelopment, absence of the osseous spiral lamina, and/or an enlarged vestibular aqueduct that has material basis in heterozygous mutation in the PI4KB gene on chromosome 1q21.

Associated genes (1):
- Pi4kb (phosphatidylinositol 4-kinase beta): implicated via orthology, IEA based on PI4KB (Hsa)

Identifier: DOID:0070606
Synonyms: Deafness, autosomal dominant 87; DFNA87; PI4KB-RELATED CONDITION
Parent terms: is a autosomal dominant nonsyndromic deafness
